miRNA metabolic process (GO:0010586)
Mus musculus, miEAA, GO Annotations indirect mature

microRNAs (59):
mmu-miR-106a-5p, mmu-let-7c-5p, mmu-miR-188-3p, mmu-miR-466h-5p, mmu-miR-362-3p, mmu-miR-30e-5p, mmu-miR-544-5p, mmu-miR-615-5p, mmu-miR-466q, mmu-miR-1264-3p, mmu-miR-802-5p, mmu-miR-26a-5p, mmu-miR-223-3p, mmu-miR-3085-3p, mmu-miR-875-5p, mmu-miR-466m-5p, mmu-miR-128-3p, mmu-miR-26b-5p, mmu-miR-677-5p, mmu-miR-9-5p, mmu-miR-93-5p, mmu-miR-696, mmu-miR-34b-5p, mmu-miR-1197-3p, mmu-miR-466j,
mmu-miR-3473b, mmu-miR-3083-5p, mmu-miR-351-5p, mmu-miR-1949, mmu-miR-3064-5p, mmu-miR-672-5p, mmu-miR-149-5p, mmu-miR-20b-5p, mmu-miR-125b-5p, mmu-miR-370-3p, mmu-miR-3074-5p, mmu-miR-3095-3p, mmu-miR-670-5p, mmu-miR-3057-3p, mmu-miR-20a-5p, mmu-miR-1955-3p, mmu-let-7a-5p, mmu-miR-1198-5p, mmu-miR-5101, mmu-let-7b-5p, mmu-miR-542-3p, mmu-miR-17-5p, mmu-miR-669b-5p, mmu-miR-383-5p, mmu-miR-758-3p,
mmu-miR-106b-5p, mmu-miR-125a-5p, mmu-miR-297a-5p, mmu-miR-669m-5p, mmu-miR-340-5p, mmu-miR-329-3p, mmu-miR-425-5p, mmu-miR-717, mmu-let-7e-5p
